hypertrichotic osteochondrodysplasia Cantu type
Drosophila melanogaster, Alliance of Genome Resources disease annotations

An osteochondrodysplasia that is characterized by congenital hypertrichosis, neonatal macrosomia, and cardiomegaly.

Identifier: DOID:0060569
Synonyms: Cantu syndrome; hypertrichosis-osteochondrodysplasia-cardiomegaly syndrome; hypertrichotic osteochondrodysplasia
Parent terms: is a osteochondrodysplasia; is a hypertrichosis; is a Cardiomegaly
Evidence codes: IEA electronic annotation

Associated genes (3):
- Irk1 (Inwardly rectifying potassium channel 1): implicated via orthology, IEA based on Kcnj8 (Mmu), kcnj8 (Dre)
- Sur (Sulfonylurea receptor): implicated via orthology, IEA based on ABCC9 (Hsa), Abcc9 (Mmu), abcc9 (Dre)
- Irk3 (Inwardly rectifying potassium channel 3): implicated via orthology, IEA based on kcnj8 (Dre)
